GO term: dermatome development
Species: Gallus gallus
Database: Gene Ontology annotations
Description: The progression of the dermatome over time, from its initial formation to the mature structure. The dermatome is the portion of a somite that will form skin.
Identifier: GO:0061054
Parent terms: is a animal gross anatomical part developmental process; part of somite development
Aspect: biological process
Evidence codes: IEP expression pattern

Genes annotated directly (1):
- PTN (pleiotrophin): involved in, IEP PMID:19526365
